GO term: negative regulation of low-density lipoprotein particle receptor catabolic process
Species: Mus musculus
Database: Gene Ontology annotations
Description: Any process that stops, prevents, or reduces the frequency, rate or extent of the chemical reactions and pathways resulting in the breakdown of low-density lipoprotein receptors.
Identifier: GO:0032804
Synonyms: down regulation of low-density lipoprotein receptor catabolic process; down-regulation of low-density lipoprotein receptor catabolic process; downregulation of low-density lipoprotein receptor catabolic process; negative regulation of low-density lipoprotein receptor breakdown; negative regulation of low-density lipoprotein receptor catabolic process; negative regulation of low-density lipoprotein receptor catabolism
Parent terms: is a regulation of low-density lipoprotein particle receptor catabolic process; is a negative regulation of protein catabolic process; is a negative regulation of receptor catabolic process
Regulates: negatively regulates low-density lipoprotein particle receptor catabolic process
Aspect: biological process
Evidence codes: IEA electronic annotation; IMP mutant phenotype; ISO sequence orthology

Genes annotated directly (3):
- Anxa2 (annexin A2): involved in, IMP (occurs in adrenal gland; regulates transport of Ldlr; part of positive regulation of receptor recycling; part of positive regulation of receptor-mediated endocytosis involved in cholesterol transport; part of positive regulation of low-density lipoprotein particle clearance) PMID:22848640; IEA
- Furin (furin, paired basic amino acid cleaving enzyme): involved in, IEA; ISO
- Pcsk5 (proprotein convertase subtilisin/kexin type 5): involved in, ISO

Complexes and other annotated entities (1):
- ANXA2-PCSK9 complex: involved in, IMP (regulates transport of Ldlr; part of positive regulation of receptor recycling; part of positive regulation of receptor-mediated endocytosis involved in cholesterol transport; part of positive regulation of low-density lipoprotein particle clearance) PMID:22848640
